# ETORICOXIB

Organism: Homo sapiens
Source: Probes & Drugs

Targets (7):
- ABCB11 (ATP binding cassette subfamily B member 11): biochemical pActivity 4.35; cellular pActivity 4.27
- ABCC4 (ATP binding cassette subfamily C member 4 (PEL blood group)): cellular pActivity 4.28
- MAPK14 (mitogen-activated protein kinase 14): biochemical pActivity 6.28
- PDE4D (phosphodiesterase 4D): biochemical pActivity 5.05
- PTGER2 (prostaglandin E receptor 2): biochemical pActivity 7.1
- PTGS1 (prostaglandin-endoperoxide synthase 1): biochemical pActivity 4.02; cellular pActivity 4.92
- PTGS2 (prostaglandin-endoperoxide synthase 2): inhibitor; biochemical pActivity 6.0; cellular pActivity 6.46; drug target
